Disease: hypomyelinating leukodystrophy
Species: Danio rerio
Database: Alliance of Genome Resources disease annotations
Description: A leukodystrophy characterized by improper formation of the myelin sheath in the central nervous system resulting in T2 hyperintensity and variable T1 signal on magnetic resonance imaging.
Identifier: DOID:0060786
Synonyms: HLD
Parent terms: is a leukodystrophy; is a Hereditary Central Nervous System Demyelinating Diseases
Child terms with annotated genes: hypomyelinating leukodystrophy 2 (1); hypomyelinating leukodystrophy 10 (2); hypomyelinating leukodystrophy 4 (1); hypomyelinating leukodystrophy 3 (2); hypomyelinating leukodystrophy 9 (1); hypomyelinating leukodystrophy 11 (1); hypomyelinating leukodystrophy 5 (1); hypomyelinating leukodystrophy 7 (1); hypomyelinating leukodystrophy 13 (1); hypomyelinating leukodystrophy 12 (1); hypomyelinating leukodystrophy 8 (1); hypomyelinating leukodystrophy 6 (1); hypomyelinating leukodystrophy 23 (2); hypomyelinating leukodystrophy 15 (1); hypomyelinating leukodystrophy 18 (1); hypomyelinating leukodystrophy 19 (1); hypomyelinating leukodystrophy 25 (2); hypomyelinating leukodystrophy 22 (2); hypomyelinating leukodystrophy 26 (1); hypomyelinating leukodystrophy 17 (1); hypomyelinating leukodystrophy 16 (2); hypomyelinating leukodystrophy 24 (1); hypomyelinating leukodystrophy 21 (1); hypomyelinating leukodystrophy 14 (1); hypomyelinating leukodystrophy 20 (1); Pelizaeus-Merzbacher disease (2)
Evidence codes: IEA electronic annotation; TAS traceable author statement

Associated genes (9):
- mala.1 (mal, T cell differentiation protein a, tandem duplicate 1): implicated via orthology, IEA based on MAL (Hsa)
- degs1 (delta 4-desaturase, sphingolipid 1): implicated, TAS PMID:30620337
- malb (mal, T cell differentiation protein (MAL blood group) b): implicated via orthology, IEA based on MAL (Hsa)
- polr3k (polymerase (RNA) III (DNA directed) polypeptide K): implicated via orthology, IEA based on RPC11 (Sce)
- polr1c (RNA polymerase I and III subunit C): implicated via orthology, IEA based on RPC40 (Sce)
- mala.2 (mal, T cell differentiation protein a, tandem duplicate 2): implicated via orthology, IEA based on MAL (Hsa)
- polr1a (RNA polymerase I subunit A): implicated via orthology, IEA based on POLR1A (Hsa)
- polr3b (polymerase (RNA) III (DNA directed) polypeptide B): implicated via orthology, IEA based on RET1 (Sce)
- polr3a (polymerase (RNA) III (DNA directed) polypeptide A): implicated via orthology, IEA based on RPO31 (Sce)

Further genes annotated to more specific terms (28):
plp1a, plp1b, aimp1b, rnf220a, eprs1, pycr1a, tmem63a, hikeshi, ufm1, aimp2, aimp1a, hycc1, slc35b2, rnf220b, zgc:65894, tmem106bb, rars1, cldn11a, tmem106ba, tmem163a, atp11a, gjc2, cnp, hspd1, vps11,
pycr1b, cldn11b, tmem163b
